Organism: Mus musculus (genes given as human orthologs)
Source: Harmonizome dataset MPO Gene-Phenotype Associations
Set type: phenotype
Association: gene-phenotype associations from phenotyping studies of knockout mice
Measurement: association by various assays depending on phenotype

Genes (8):
LUM, COL5A2, DPT, CHST6, COL8A2, COL8A1, TGFB2, LGR4

Gene set: decreased corneal stroma thickness
reduced width of the lamellated connective tissue layer of the cornea (Mammalian Phenotype Ontology, MP_0003092)
Link: http://www.informatics.jax.org/searches/Phat.cgi?id=MP:0003092
